Platyrrhinus helleri: curated Gene Ontology annotations
Source: UniProt-GOA
Evidence codes: ISS sequence or structural similarity

mitochondrial inner membrane (cellular component, GO:0005743)
- MT-CYB (Cytochrome b): located in, ISS
- MT-ND4L (NADH-ubiquinone oxidoreductase chain 4L): located in, ISS

respiratory chain complex I (cellular component, GO:0045271)
- MT-ND4L: part of, ISS

NADH dehydrogenase (ubiquinone) activity (molecular function, GO:0008137)
- MT-ND4L: enables, ISS
